PGM2L1 (Homo sapiens): relations recorded in MSigDB transcription factor motif sets

PGM2L1 has its expression controlled by ETV4; NR3C1; SP1; STAT6; ZBTB14; ZEB1.